Organism: Drosophila melanogaster
Source: FlyEnrichr library GO Biological Process GeneRIF Predicted zscore
Set type: genes predicted for the term from their co-expression with genes already linked to it

Genes (72):
AlaRS, ALiX, alpha-PheRS, Arp1, Arp10, asrij, Atg9, ATP6AP2, awd, beta-PheRS, CaBP1, cathD, Cbs, CDase, CG7054, Cog7, Cpsf73, crc, CtsL1, Cyfip, DCTN2-p50, dj-1beta, eIF2gamma, eIF3e, EndoGI,
Fdh, gammaCOP, gbb, GlyRS, Gpat4, Gtpx, Hrs, IP3K1, Ipk2, Jra, Khc, Ku80, Lrpprc2, MAPk-Ak2, mEFTu1, Mfe2, mib1, Mlc-c, mtm, Mtpalpha, Mtpbeta, Nmdmc, Nup44A, Nurf-38, Opa1,
parvin, Pi3K59F, Rae1, rasp, RpL23A, RpL8, Rpn10, Rpn3, Rpt2, Sec5, Sec6, Sec61alpha, Septin2, Shc, sqh, SREBP, Syb, Txl, Usp5, Uvrag, Vps2, Xbp1

Gene set: FAD biosynthetic process (GO:0006747)
